Organism: Mus musculus
Source: Enrichr library ChEA 2022
Set type: target genes near binding peaks of a transcription factor in ChIP experiments
Resource: https://maayanlab.cloud/chea3/

Genes (1089):
Kcnip3, Dynll2, C4b, Antxr1, Ptgdr, Dusp26, Pmp22, Pde11a, Fut8, Myot, Nin, Gcnt2, St6gal1, Nf1, Higd2a, Cdc50a, Npas3, Gata4, Slc13a2, Fbxl22, Mad1l1, Bcas3, Fads2, Aplnr, Gldc,
Syf2, A4galt, Ccdc30, Map2k3, Sik1, Aipl1, Ttll11, Ube2g1, Sertad2, Gata6, Trim44, Chrac1, Ift80, Espn, Prg3, Scg3, Rnf144b, Tmem50a, Ncoa1, Pebp4, Hcrtr1, Socs6, Hbs1l, Aph1b, Htr1b,
B3gnt2, Rtn4r, Ttll9, Ebf3, Gfra2, Trafd1, Sfpq, Gpr137, Depdc7, Kalrn, Nlk, Tnfrsf8, Hsp90b1, Tktl2, Npm2, Satb2, Mcoln3, Kif26b, Vav2, Rpl31, Psmd4, Il10rb, Mrpl36, Psapl1, Vax1,
Ugt3a1, Zfpm2, Slc16a9, Mrps33, Prkag1, Eda2r, Rasl11a, Hnf4a, Plekhf2, Cdh23, Spry4, Usp53, Fut7, Eif4g3, Nufip1, Wac, Rnf7, Crtac1, Rreb1, Gpt, Tial1, Adcy7, Ywhaz, Isx, Tnfrsf13b,
Galnt2, Itgb4, Myl1, Slc26a3, Atrnl1, Arl4a, Tcf7l1, Klhdc7a, Mphosph6, Tec, Dpp10, Rpl35a, C1galt1, Sec22b, Ndrg1, Slco2a1, Hap1, Atp11b, Fank1, Meis1, Herpud2, Mon1b, Atp6v1c1, Fgl2, Ppp3cc,
Pacsin3, F10, Runx1t1, Cdh5, Insm1, Eif2b3, Fzd9, Ggcx, Rspo3, Mylip, Fsip1, Pla2g3, Txlnb, Csf1, Atf3, Fam81a, Glp1r, Polr1d, Otp, Fhdc1, Smyd3, Mctp2, Mapre1, Inpp5f, Atxn1,
Sfmbt2, Ywhah, Myo18b, Tbca, Fbxl17, Prickle2, Sema4d, Sh3pxd2a, Stt3b, Reep1, Pkdcc, Slc23a2, St3gal1, Cdc14b, Cda, Traf4, Plcl1, Klf16, Blcap, Rps13, Notch2, Synpo, Igsf10, Sh3rf3, Elac2,
Smpdl3b, Sh2d4a, Atp1a4, Lrrc55, Erp27, Smpd2, Cdc37l1, Hspbp1, Hsp90aa1, Tada1, Rgma, Sh3pxd2b, Wdr48, Txk, Ddr1, Mtmr10, Pah, Rapgef2, Myo9a, Tmem154, Tbxas1, Dcp1a, Golga4, Cdc42bpa, Nup133,
Spn, Zyg11a, Ninj2, Taf8, Pdrg1, Psmc4, Cyp26b1, Abca1, Sh3bp4, Slc30a5, Nfe2l2, Rps29, Actr1a, Erich1, Bend3, Tll1, Tmem201, Tmem191, Nsg1, Hs3st2, Dnmt3a, Cav3, Tpte, Tlr4, Tgif1,
Galr3, Irs2, Csf2, Slc19a3, Pgd, Gadd45g, Appl1, Unc119, Bnipl, Trim33, Tanc2, Allc, Hace1, Cdh17, Slc2a6, Ksr2, Nostrin, Kcnk3, Pax2, Angpt2, Taco1, Nkx6-1, Casr, Ktn1, Tbc1d22a,
Snai1, Nol7, Man2c1, Pate4, Lama1, Amn, Fbf1, Pkd1, Prkd1, Fndc3a, Aplf, Msh4, Il22ra1, Grap2, Aff3, Gjb5, Dscaml1, Adra1d, Coro1c, Gnai2, Irx3, Sytl2, Mab21l1, Nudt6, Cdkl3, Klf15,
Gap43, Hcfc2, Ebf1, Ubash3b, Myo5b, Pcbp1, Mknk2, Pde6h, Pdcl3, Diras2, Mctp1, Maea, Capn7, Rufy1, Runx1, Nid1, Rcan3, Cdkn2aip, Msr1, Fbrsl1, Apoh, Arpc2, Lsm3, Cpt2, Ttll12,
Rft1, Actl9, Plxnb1, Ifng, Rgs6, Phactr1, Elfn2, Gnat1, Anapc10, C1qtnf3, Ablim2, Creb3l1, Cdk19, Ptprn2, Nr2f2, Cdkn2d, Tbx21, Tns4, Slc38a4, Fbxw11, Pcgf5, Akap13, Ipo11, Prox2, Rybp,
Alpk1, Fbxo27, Mccc2, Ppih, Tgfbr1, Tle6, Papss1, Ano2, Hpx, Fech, Lamc2, Phldb1, Tmem215, Fam181b, Ccdc121, Col5a1, Tsc22d1, Bach2, Atp10a, Cdc42se2, Clec16a, Cdc42bpb, Spats1, Onecut3, Brdt,
Tnc, Gins2, Socs3, Wnt2, Fos, Ak5, Mier3, Scyl3, Eri3, Spock2, Sgcd, Kcnh5, Irx5, Ccdc90b, Gimap5, Uck1, Slc1a4, Slc36a1, Herc1, Rbm44, Dok2, Hmgn5, Psmg1, Zkscan2, Rnf123,
Tnrc6b, Shb, Neil3, Phkb, Nrm, Cyth4, Adam23, Gbp4, Naa40, Gnptab, Ets1, Tiam1, Actn2, RBMY1A1, Klhl12, Agps, Twist2, Ptgis, Cryz, Lcor, Zdhhc21, Enc1, Mtx2, Dlg1, Ifngr2,
Phyhd1, Unc5d, Lbx1, Csnk2a1, Jun, Gcm1, Slc24a4, Gpr160, Golph3, Fignl1, Lrp11, Ube3c, Tle3, Wnt3, Npvf, Map3k7, Ppp2r5e, Abcc12, Dleu7, Cd180, Foxk1, Hcn4, Cd302, Phf12, Optc,
Arrdc2, Pdcd2l, Caps2, Cdkn3, Bmp7, Rimklb, Gja8, Cpne4, Dnajc18, Atp2a3, Pcdh10, Wdr35, Kank1, Fam167b, Col4a1, Ubl3, Mrc1, Mgmt, Ank2, Cdkn2b, Sh3bgrl3, Meox1, Asah2, Lgals9, Cspg5,
Polr3h, Dynlrb2, Anks1b, Pcdhga12, Rimbp3, Nars2, Serbp1, Add3, Cd70, Ube2e2, Npy1r, Wwc1, Ctbs, Bcl6, Arap3, Sp140, Ncs1, Fgf20, Pacsin1, Galnt11, Mpp3, Nucks1, Dkk2, Chchd3, Cradd,
Tnni3, St8sia4, Fstl1, Gtsf1, Dlg2, Slc2a10, Runx3, Casp12, Il12a, Mtus2, Wdsub1, Far2, Onecut2, Six2, Smad7, Hsbp1, Micall2, Mfsd2b, Nnmt, Dpysl3, Cep70, Tet3, Lef1, Rpl19, Rap2b,
Osgin1, Ssh1, Arg1, Ypel5, Galc, Fkbp11, Erp44, Mtmr2, Mc2r, Fxyd4, Psmb7, Galr1, Rgs17, Immt, Ptprn, Incenp, Fscn2, Sack1h, Coch, Ndufs4, Rheb, Arhgap31, Ddx20, Gemin5, Prlh,
Dazl, Ttc23l, Ddc, Scarb1, Gcnt1, Epas1, Mrps22, Psme3, Ryr1, Nuak1, Slc6a6, Papolg, Hhex, Nedd4, Arfgef2, Ncoa3, Edn3, Scrt1, Fam20c, Trim29, Selp, Zbp1, Ripk4, Cgnl1, Rdm1,
Frat1, Smo, Clec3a, Aga, Thada, Smarca5, Prpsap2, Lpcat2, Cdh11, Pex26, Nuf2, Prdm16, Exoc6b, Foxl1, Adamts6, Pik3c3, Dctn6, C2, Ikzf2, Ddx42, Mkrn1, Tdrd7, Iqgap3, Rpia, Ttbk2,
Popdc2, Gramd1c, Arhgef7, Nek6, Sesn2, Zer1, Hoxc13, Golm1, Epha4, Ppp2r3a, Lctl, Pbx1, Acsbg2, Pthlh, Dstyk, Ndufb2, Zfhx3, Prdm14, Cd5l, Stat4, Nsmce2, Zdhhc16, Wwox, Clic4, Usp6nl,
B4galt1, Nsun4, Crispld2, Kcnma1, Pkn2, Gspt1, Ambp, Htr1a, Mxi1, Ankrd46, Thnsl2, C1qtnf1, Klhdc8a, Snx10, Eif2d, Cd9, Gsc, Snapc5, Ankfy1, Kdm1a, Msi1, Plxnc1, Ptgds, Fgd3, Pex5,
Cdca5, Sox11, Trib2, Siglec15, Mbtps1, Ets2, Cdh13, Il15, Flt1, Zc3hc1, Bcas1, Shq1, Smpd3, Jmy, Vim, Cenph, Ptchd1, Slc24a1, Ark2c, Slc10a6, Clec3b, Patl1, Dad1, Foxi1, Itgb3,
Ift56, Atp1a1, Pde1b, Kif11, Tsnax, Patz1, Kcnk2, Tlr5, Htr7, Bckdhb, Grb2, Arhgap23, Ece1, Ap1s3, Dgki, Sec14l2, Tac4, Ddi2, Hes1, Bin1, Lasp1, Akr1d1, Nos1, Sort1, Psd3,
Prkca, Grid2ip, Il3ra, Megf11, Mcph1, Oca2, Magi3, Rragd, Chd6, Slco3a1, Hmgcr, Gp2, Rpap3, Slc7a1, Gulp1, Sorbs3, Ppm1b, Phlda1, Cnrip1, Magoh, Blk, Mr1, Bmp2, Slc44a3, Edn1,
Adam29, Rbm24, Hibadh, Mlycd, Rnf10, Chrm1, R3hcc1, Ebag9, Rfc1, Slc39a8, Ankrd13a, Frmpd1, Sh3d19, Gpatch8, Sorcs2, Pbx4, Csk, Bcor, Eif3c, E2f3, Snurf, Wipf3, Tnks, Dab2ip, Ngf,
Cd82, Btg1, Grn, Rplp1, Def8, Vps33a, Dis3l2, Grhl2, Tnfsf10, Tspan8, Isy1, Mapk10, Klf13, Dlgap1, Gfra3, Catsperb, Tdrd3, F2, Taf15, Eya1, Kcnj16, Prpf18, Srrm4, Ubxn8, Ppib,
Rapgef3, Inpp4b, Mrps6, Kcng3, Prickle1, Rbms1, Slc38a2, Cpeb3, Rps24, Ptpn20, Shroom3, Mast4, B3galt5, Ppp1cb, Prox1, Dlx4, Cd109, Gpm6b, Isl1, Odc1, Pan3, Efnb2, Socs1, Tmem203, Thsd7b,
Cntnap4, Pdgfa, Mid1ip1, Adap1, Ccnd2, Lpar3, Ctla4, Opcml, Susd2, Lemd1, Nrbf2, Tns1, Zswim6, Gpr153, Utp6, Slc7a6os, Pkp4, F2r, Myl3, Aoc3, Elmo1, Rhbdl3, Poll, Spata19, Sgk1,
Actr2, Nps, Cd47, Lipc, Larp1, Pet117, Adar, Ccnb1, Zdhhc14, Spock3, Ankrd50, Srebf1, Lmbrd2, Casz1, Plxdc1, Ifit3, Tcf7l2, Pcdh18, Rilpl2, Man1a2, Adora1, Ccdc68, Rbpms2, Ola1, Meis3,
Fbxw7, Hectd2, Get4, Naf1, Matn1, Ric8b, St3gal3, Itgb5, Psmd1, Cks2, Taf5l, Nckap1l, Myo1f, Pdgfc, Irf8, Msi2, Apoa1, Tpra1, Aarsd1, Engase, Umps, Hapln1, Ndfip1, Zeb2, Ddit4,
Usp28, Guca1a, Parvg, Palld, Hand1, Fbxl13, Clrn2, Amn1, Nr2c2, Homer1, Cd4, Cacna1g, Ppip5k1, Mmd2, Slc10a4, Scn1a, Pdha2, Myof, Erg, Ugcg, Faim2, Srd5a2, Ankdd1b, Fmod, Ptprr,
Fndc3b, Msra, Myo3a, Rab3c, Krt17, Kctd17, Igf2bp1, Uxs1, Dpf3, Glrx3, Megf9, Lmod3, Atg7, Bid, Ipcef1, Sox4, Mki67, Susd5, Lima1, Fam185a, Gpr68, Dhx35, Dock8, Nes, Snrpd3,
Nos1ap, Synm, Cacna1e, Tmem161b, Sik2, Cstf2t, Gtf2e2, Plcg1, Oat, Slc16a14, Edem3, Rnf150, P2ry1, Zfr2, Maml3, Tmed1, Oas3, Aven, Gypc, Eya4, Arid1b, Pi16, Ddost, Myo3b, Tada3,
Grk5, Tmem44, Plekha7, Cacna1d, Sorbs2, Rragc, Smyd2, Adra2a, Dok5, Stxbp6, Gtf3a, Rfx4, Grem2, Nat1, Tom1l1, Jarid2, Chd7, Hdac4, Rhd, Atp6v1b2, Cpm, Afap1l2, Gadl1, Chd1, Etv4,
B4galt5, Dact1, Thsd4, Ly86, Vamp3, Tbc1d30, Celf5, Lonp1, Cdc5l, Sdf2, Grip1, Esrrg, Denr, Podxl, Myo7b, Zcchc7, Zdhhc19, Synj2, Stab2, Hunk, Ccdc59, Adcy9, Nsmaf, Slc22a3, Hic2,
Cntn2, Mst1, Mcm10, Sppl3, Snx11, Ttc29, Numa1, Rbm47, Tbx3, Fggy, Ubap2l, Kdm4a, Pnpla6, Neo1, Itih5, Cyp17a1, Ivd, Atp6v0a1, Cog6, Impdh1, Tmem131, Tmem132d, Ndufa8, Rph3al, Htt,
Syt6, Slc7a8, Cyp26c1, Akap6, Cd79a, Peli1, Sall1, Mettl5, Dmxl1, Srbd1, Fli1, Pitpnm2, Fbxl16, Gadd45a, Pdcd6ip, Prkcd, Cd83, Slc12a7, Nmd3, Gsr, Aldh1l1, Spata18, Cenpf, Mccc1, Slc25a10,
Nnat, Eri1, Dpm1, Pik3r1, Jph2, Tspan9, Pank2, Rnf24, Efna5, N4bp1, Cpn2, Dbn1, Mchr1, Ttll7, Aknad1, Cd55, Slc25a12, Frmd5, Tgfb1i1, Myo10, Kit, Irx6, Dnajb8, Bambi, Rogdi,
Hk2, Frmd4b, Dym, Pnma1, Avpr1a, Mro, Raly, Klhl17, Lck, Ing1, Gcnt7, Mbp, Prg2, Snx20, Pfkp, Lipi, Nmbr, Syt13, Fat3, Phf21a, Xpo1, Sh3gl3, Dppa4, Alx1, Zfyve16, Sulf2,
Mbd5, Yes1, Itsn1, Abtb2, Hgsnat, Plcg2, Skap2, Ldlrad3, Exog, Grtp1, Creb1, Vac14

Gene set: GF1 26923725 Chip-Seq HPCs Mouse
Study: PMID:26923725
